Gene list: abnormal glucose tolerance
Species: Mus musculus (genes given as human orthologs)
Database: Harmonizome dataset MPO Gene-Phenotype Associations
Description: An abnormal resistance to glucose, i.e., a reduction in the ability to maintain glucose levels in the blood stream within normal limits following oral or intravenous administration of glucose. (Human Phenotype Ontology, HP_0001952)
Link: http://www.informatics.jax.org/searches/Phat.cgi?id=MP:0005291
Set type: phenotype
Association: gene-phenotype associations from phenotyping studies of knockout mice
Measurement: association by various assays depending on phenotype

Genes (328):
CDH23, PLIN1, LDLR, PNPLA2, HNF4A, SERTAD1, ADGRF5, SOCS3, GPER1, ALX3, IFT88, ZEB1, TLR4, ITPRID2, IL1R1, ADCYAP1R1, PLA2G1B, ACOT13, DOK1, ONECUT1, SIK3, PPM1D, NEUROG3, STRA6, PPP1R3B,
DPP4, IRS1, MGLL, FABP5, SLC5A1, CHGB, CAMKK2, GAST, ACADVL, HTR2C, CAVIN1, PRLR, RETN, GPR26, SPP1, AKAP5, NCOA5, GCKR, LCMT1, AKT1, LRRN3, PPP1R3C, ATF4, FOXA1, STEAP4,
PPARGC1A, CACNA1E, GYS2, RASGRF1, PRKAA2, GCGR, ADIPOR1, CIDEC, F2RL1, SLC19A2, SOCS2, RPS6KB1, FFAR4, OMA1, PIK3R1, ASIP, SH2B1, ARPC2, CPAP, EMC10, GPR21, GEM, FTO, NNT, GBE1,
CD38, PRKCI, PTPRN2, PRKAR2B, HMGN3, TGFB1, PGR, CYB5R4, CYP11B2, GATM, FFAR2, BSCL2, NAMPT, MBD5, SERTAD2, INSL5, CRH, COL4A5, NOS3, IDE, IP6K1, IAPP, MSTN, SCD, OSMR,
ANGPTL2, PFKM, TCF7L2, ACOT11, SEC61A1, ATG3, P2RX6, GSTA4, NOS2, KPTN, RGS10, ERO1B, ABCC9, FAM3B, PCBD1, KL, IRS2, CLOCK, SSTR5, SCN3A, NR1H4, ACTB, HDC, RCAN2, CES1,
SGMS1, GCG, CRTC1, MIR184, CISD2, UCP3, RMI1, EPM2A, USP22, PCSK2, PLSCR3, RARRES2, PRLH, FARSA, PTPN1, G0S2, MTMR3, CEACAM1, RPS6, SLC2A4, SORBS1, SLC5A2, GPBAR1, NPY1R, CCL13,
CARTPT, TYK2, TERF2IP, REG3A, INS, USH1C, TXNIP, UCN3, CADPS2, SDC3, DBN1, SLC25A4, ADIPOQ, GUCY2C, NOCT, SGMS2, UNC13A, CERS6, SLC13A5, CNOT3, BACH2, LEP, MAPK8, PYY, FKBP1B,
NPY6RP, CHRM3, PPARA, PIK3CB, STXBP3, CRBN, FFAR1, MYO7A, NLN, KCNJ11, ABCC8, CEBPA, PRKCD, MOGAT2, CACNA1B, PASK, GIPR, GSK3A, ST3GAL5, SOX4, TRIB1, HMGN5, PDPK1, GLIS3, CREBBP,
RIMS2, CEP19, ADIPOR2, WFS1, LRP5, FOXO3, LDHA, VIPR1, FGF21, MAPK13, LGALS12, NCOA3, GCK, E2F1, ESR1, CYP19A1, FEM1B, MRAP2, CACNA1D, GLP1R, BRD2, OPRM1, VDR, COL5A3, IGFBP4,
BBS5, SRA1, KLF15, PRKAB1, SLC27A5, EPM2AIP1, PDX1, IL10RB, PTPN11, BGLAP, STX4, LPIN1, COL1A1, IRS4, GHRL, SESN2, HIPK3, RGPD1, PIK3CA, GDF3, CSMD1, PAM, MBOAT4, ILDR2, AGL,
LRP6, PPP1R3A, PAX6, DGAT1, BCAT2, SLC17A5, DDIT3, SLC16A1, CBL, FFAR3, PBX1, PRKAB2, TBC1D4, GRB14, PHOX2A, RPH3AL, MRPS5, SOCS7, CXCL14, CCDC80, THRA, RBM4B, CPE, SIRT1, SQSTM1,
UBE3B, PREX2, NSUN2, PDK4, HSD11B1, HERPUD1, APOE, SLX4, IL6, AHSG, SIDT2, FGL1, INPPL1, LEPR, INPP5K, PCSK1, SLC2A2, GPRC6A, MARK2, PTPRN, GNAO1, RGS7, ZBTB20, RAPGEF3, TGM2,
MARK3, PPM1L, INSR, HMGA1, RPS6KA3, MGAT4A, PPARG, KCNB1, TLR2, NKIRAS2, CSPG4, RBM4, SERP1, FSTL3, KMT2B, PLA2G4A, MAPKBP1, GNAS, SEC16B, EIF2AK3, BAD, SLC30A8, MAFA, AKT2, POMC,
COX4I2, ADRA1B, FGF23
